Organism: Homo sapiens
Source: Enrichr library PheWeb 2019
Set type: genes mapped to variants associated with a trait
Resource: http://pheweb.sph.umich.edu/

Genes (14):
- ART5 (ADP-ribosyltransferase 5)
- BCR (BCR activator of RhoGEF and GTPase)
- GPR149 (G protein-coupled receptor 149)
- HAPSTR1 (HUWE1 associated protein modifying stress responses)
- LINC01550 (long independently transcribed non-coding RNA 1550)
- NSG2 (neuronal vesicle trafficking associated 2)
- SNX7 (sorting nexin 7)
- SPTLC3 (serine palmitoyltransferase long chain base subunit 3)
- TCF21 (transcription factor 21)
- TP53I11 (tumor protein p53 inducible protein 11)
- TRIM24 (tripartite motif containing 24)
- TSLIG3A (tRNA splicing ligase complex subunit 3A)
- TSPAN18 (tetraspanin 18)
- VAT1L (vesicle amine transport 1 like)

Gene set: Hypertrophy of female genital organs
